Organism: Homo sapiens
Source: DSigDB
Evidence: ChEMBL activity

Targets (1):
- CYP3A4 (cytochrome P450 family 3 subfamily A member 4): Potency 15848.9 nM

Compound: propanil
